Organism: Bos taurus
Source: Gene Ontology annotations
Aspect: biological process
Evidence codes: IEA electronic annotation; ISS sequence or structural similarity

Genes annotated directly (1):
- LFNG (LFNG O-fucosylpeptide 3-beta-N-acetylglucosaminyltransferase): involved in, ISS; IEA

Genes annotated directly: involved in, IEA (5):
DLL1, DOCK10, MFNG, NOTCH2, PTK2B

GO term: marginal zone B cell differentiation
The process in which a B cell in the spleen acquires the specialized features of a marginal zone B cell. Marginal zone B cells are localized in a distinct anatomical region of the spleen that represents the major antigen-filtering and scavenging area (by specialized macrophages resident there). It appears that they are preselected to express a BCR repertoire similar to B-1 B cells, biased toward bacterial cell wall constituents and senescent self-components (such as oxidized LDL).
Identifier: GO:0002315
Synonyms: marginal zone B lymphocyte differentiation; marginal zone B-cell differentiation; marginal zone B-lymphocyte differentiation
Parent terms: is a mature B cell differentiation involved in immune response
